# insulin catabolic process

Organism: Xenopus tropicalis
Source: Gene Ontology annotations
Aspect: biological process
Evidence codes: IBA biological aspect of ancestor

The chemical reactions and pathways resulting in the breakdown of insulin.

Genes annotated directly: involved in, IBA (5):
- LOC116412071 (chymotrypsin-like elastase family member 2A)
- cela2a (chymotrypsin like elastase 2A)
- LOC101734343 (chymotrypsin-like elastase family member 2A)
- ide (insulin degrading enzyme)
- cbl (Cbl proto-oncogene, E3 ubiquitin protein ligase)

Identifier: GO:1901143
Synonyms: insulin breakdown; insulin catabolism; insulin degradation
Parent terms: is a protein catabolic process; is a insulin metabolic process
